Organism: Escherichia coli K-12 MG1655
Source: iModulonDB, dataset modulome
Method: independent component analysis of an RNA expression compendium
Expression variance explained: 0.71%

Member genes:
- leuD (b0071): 3-isopropylmalate dehydratase subunit LeuD [Amino acid transport and metabolism]
- leuC (b0072): 3-isopropylmalate dehydratase subunit LeuC [Amino acid transport and metabolism]
- leuB (b0073): 3-isopropylmalate dehydrogenase [Energy production and conversion]
- leuA (b0074): 2-isopropylmalate synthase [Amino acid transport and metabolism]
- ilvH (b0078): acetolactate synthase/acetohydroxybutanoate synthase, regulatory subunit [Amino acid transport and metabolism]
- ilvC (b3774): ketol-acid reductoisomerase (NADP(+)) [Amino acid transport and metabolism]

iModulon: Leucine iModulon
Regulator: LeuO+ppGpp+Leu-tRNA
Function: Leucine biosynthesis
Category: Amino Acid Metabolism
Overlap with the known regulon: precision 67%, recall 100%
